Phenotype: Thistle tube shaped pulp
Species: Homo sapiens
Database: Human Phenotype Ontology gene annotations
Description: A thistle tube shape of the pulp chamber, meaning an enlarged coronal pulp chamber with narrow pulp canals giving a radiographic appearance of the shape of a thistle tube or a flame. It may occur isolated or associated with other dental anomalies and rare diseases such as dentinogenesis imperfecta, which should be assessed and coded separately. The diagnosis thistle tube shape pulp requires clinical and radiographic examinations.
Identifier: HP:0033790
Synonyms: Flame-shaped pulp
Parent terms: is a Abnormal dental pulp morphology

Genes with this phenotype in their diseases (1):
- DSPP (dentin sialophosphoprotein): dentin dysplasia type II (OMIM:125420, 1/1)
